# PMC9763427-41598 2022 24790 MOESM4 ESM.xlsx-Down cAMP And Up Antigest-Unnamed 4

Organism: Homo sapiens
Source: Enrichr library Rummagene signatures
Set type: gene sets mined from supplementary tables of open-access papers
Resource: https://rummagene.com/

Labelled up (291):
FOSL1, CDC20, APBB1IP, NUAK2, RBMS1, RCAN1, CCND1, PTGR1, NRP1, PTK2, CAB39, ITGA1, AHCTF1, PRKAG3, TDP2, HSPA4, DNAJB4, SDC4, GPAT3, ANO6, SLC35F5, ISOC1, ANXA1, ROR1, FHL2,
TRIP12, TRIB2, RUSC2, PALLD, FNBP1, TANC1, NPEPPS, TSC22D1, DUSP6, VASH2, DSTN, CTNNAL1, RAB11FIP1, TNFRSF12A, SUN1, REV3L, ITPRIP, SOX5, RUNX1, ETV5, CFL2, PELI1, FAM20C, PLPP1, DNAJB1,
CD9, DENND4C, KIAA1549L, FERMT2, MEX3B, ST6GALNAC4, ZCCHC2, MYOF, TENT4A, CHST2, KDM1B, EGR2, CASKIN2, CTSK, ACSL1, RHOB, RNF19A, GADD45A, PLAC1, LTBP1, NEDD4L, IFRD1, ADORA2A, DAPK3, TNFAIP2,
CHST9, CTR9, DUSP5, GDF6, ANLN, CDC42EP3, BEND7, ACTN1, MTMR14, MYO1E, ANGPTL4, KLHL3, PRAG1, LIMA1, SPOP, DCUN1D4, PHC2, INA, KCTD10, ARID5B, HBEGF, KLF6, KSR2, NXPH3, PDCD6IP,
PRKAG2, ABRACL, FN1, LRCH3, ABCA8, MBNL2, MYBL1, SPDL1, PTPN2, CAV2, CRLF3, RTN4, PDLIM5, ACTB, SYNPO2, PLEKHG2, KLF10, LRRK2, ACTA2, SLC46A3, PTPN12, PDK4, GDNF, ARAP2, SMURF1,
TBC1D1, KIF23, PTP4A2, THBS1, CDC42BPA, SLC25A20, EIF2AK4, NPTN, INTS6L, IRAG1, EEPD1, GYG1, PRUNE2, MICAL1, BCAR3, GNAI1, SLC38A2, MYL9, CPT1A, MEIS2, BACH1, ZBTB18, PPFIBP1, PIK3CA, STK24,
PPP1R13B, RPS6KA3, CYTH3, POGK, KBTBD2, PGM2, LRRFIP2, NSMAF, DEGS1, TXNIP, ARHGAP18, LGALS3, GNAI3, SLC20A1, ATP13A3, KCNG1, TTPAL, TMEM201, DENND5B, ACER2, USP12, CDCP1, SLC4A7, ATL3, YPEL5,
PTPN23, ACTG2, NEDD4, FGFR1, FBLIM1, BBS2, MAP3K5, ABR, SH2B3, GLUL, ALCAM, SRF, PIK3R1, EGR1, PXDC1, B3GALT1, GFOD1, SMAD1, CAV1, PPP1R16B, DOK1, BAMBI, NR3C1, PDLIM7, SHROOM2,
MSRB3, ARHGAP23, CCN5, A2M, LMO4, KANK2, TMEM70, TUBB6, FBXL5, CYP1B1, PLAUR, NUB1, SRGAP1, IRF5, RASL11A, ARHGAP21, ARHGEF40, MRTFA, TMTC1, FOXP4, PICALM, MYLK, FAT2, ERRFI1, ACP3,
FNIP2, TOR1AIP2, GPR161, SAMD8, FAM171A1, TPM2, MAPK8, PPP1R15A, LPGAT1, CCN1, FRMD4A, PAG1, CX3CL1, PLEKHO1, EHD4, HACD1, ITPRID2, ST3GAL6, NAB2, FHL3, PEAK1, PTGIS, TTC9, SAMD9L, PLEKHA4,
ITGA2, TBC1D9, PPM1A, PCNX4, HIVEP3, ACTN4, ARHGEF17, MGAT5, MCL1, ZBED5, PPTC7, TLE4, LOXL3, ACTG1, CLIP2, PLIN2, PTPRD, OGT, PTBP1, IL33R, ZFAND5, MEX3C, SNX10, GCNT2, PGR,
IPO7, ERN1, CCNJ, PATL1, ADAM19, SMTN, CNN2, VEGFA, DCLK1, AK5, HIP1, PPP1R12A, ROCK2, SGMS1, LARGE1, TNS2

Study: PMC9763427
